# clathrin coat of coated pit

Organism: Saccharomyces cerevisiae S288C
Source: Gene Ontology annotations
Aspect: cellular component
Evidence codes: IEA electronic annotation

The coat found on coated pits and the coated vesicles derived from coated pits; comprises clathrin and the AP-2 adaptor complex.

Genes annotated directly (2):
- CHC1 (clathrin heavy chain): part of, IEA
- CLC1 (clathrin light chain CLC1): part of, IEA

Further genes annotated to more specific terms (4):
APL3, APS2, APM4, APL1

Identifier: GO:0030132
Parent terms: is a clathrin coat; is a plasma membrane protein complex; part of clathrin-coated pit
Child terms with annotated genes: AP-2 adaptor complex (4)
